GAD Gene-Disease Associations
Organism: Homo sapiens
Source: Harmonizome
Gene-disease associations curated from genetic association studies

aortic coarctation; aortic valve stenosis; congenital heart defects; discrete subaortic stenosis; heart defects, congenital; hypoplastic left heart syndrome; pulmonary valve stenosis: MTHFR
  disease cluster belonging to disease group cardiovascular (Genetic Association Database)
alveolar bone loss; arthritis, rheumatoid; rheumatoid arthritis; sjogren's syndrome: IL1B, TNF
  disease cluster belonging to disease group unknown (Genetic Association Database)
head and neck neoplasms; neoplasms, squamous cell: CYP2E1, TP53
  disease cluster belonging to disease group cancer (Genetic Association Database)
prostate cancer; steroid hormones: CYP17A1, SRD5A2
  disease cluster belonging to disease group cancer (Genetic Association Database)
arthritis, rheumatoid; atherosclerosis; cardiovascular diseases;: NOS3
  disease cluster belonging to disease group immune (Genetic Association Database)
amyotrophic lateral sclerosis; spastic paraplegia, hereditary: DPP6, NIPA1
  disease cluster belonging to disease group neurological (Genetic Association Database)
eye diseases, hereditary; macular degeneration; retinal degeneration: ABCA4
  disease cluster belonging to disease group vision (Genetic Association Database)
adenocarcinoma; carcinoma, non-small-cell lung; carcinoma, squamous cell; lung neoplasms; neoplasm of lung ; squamous cell carcinoma: CYP1A1, GSTM1
  disease cluster belonging to disease group cancer (Genetic Association Database)
diabetes mellitus, type 1; prediabetic state: CTLA4, HLA-DQB1, IL2RA, PTPN22
  disease cluster belonging to disease group unknown (Genetic Association Database)
antiphospholipid syndrome; hemorrhage; recurrence; thrombosis: CYP2C9, VKORC1
  disease cluster belonging to disease group unknown (Genetic Association Database)
carcinoid tumor; gastrointestinal neoplasms; neuroendocrine tumors; pancreatic neoplasms: NFKB1
  disease cluster belonging to disease group cancer (Genetic Association Database)
atherosclerosis; coronary vascular endothelial dysfunction: CX3CR1
  disease cluster belonging to disease group cardiovascular (Genetic Association Database)
von hippel-lindau disease: VHL
  OMIM mapping confirmed by DO. [LS]. (Human Disease Ontology, DOID_14175)
myocardial infarct; stroke; angina; peripheral vascular disease: CRP
  disease cluster belonging to disease group cardiovascular (Genetic Association Database)
cardiovascular diseases; hypertension; insulin resistance; obesity: ACE
  disease cluster belonging to disease group cardiovascular (Genetic Association Database)
previous first episodes of deep-vein thrombosis: F2
  disease cluster belonging to disease group other (Genetic Association Database)
lung cancer; smoking behavior; nicotine: CYP2A6
  disease cluster belonging to disease group cancer (Genetic Association Database)
polycystic ovarian syndrome; hyperinsulinemia: SHBG
  disease cluster belonging to disease group metabolic (Genetic Association Database)
apoplexy; brain ischemia; carotid artery stenosis; carotid stenosis; infarction, middle cerebral artery; stroke: APOE, LPL
  disease cluster belonging to disease group cardiovascular (Genetic Association Database)
igfbp3 levels: IGFBP3
  disease cluster belonging to disease group cancer (Genetic Association Database)
anemia, sickle cell; glycogen storage disease type i; sickle cell anemia: G6PD
  disease cluster belonging to disease group hematological (Genetic Association Database)
adenocarcinoma; liver neoplasms; lymphatic metastasis; pancreatic neoplasms; pancreatitis, chronic: IL6
  disease cluster belonging to disease group cancer (Genetic Association Database)
alcoholic liver diseases; carcinoma, hepatocellular; lcc - liver cell carcinoma; liver diseases, alcoholic; liver neoplasms: GSTP1, NAT2
  disease cluster belonging to disease group cancer (Genetic Association Database)
alzheimer's disease; vascular endothelial growth factor levels: VEGFA
  disease cluster belonging to disease group neurological (Genetic Association Database)
adenocarcinoma; carcinoma, pancreatic ductal; pancreatic neoplasms: CDKN2A, KRAS, MDM2, TP73
  disease cluster belonging to disease group cancer (Genetic Association Database)
cholesterol, hdl; triglycerides; cholesterol, ldl; cholesterol, total; glucose; stroke; carotid artery intima-media thickness: APOA1, APOA4, APOC3
  disease cluster belonging to disease group metabolic (Genetic Association Database)
lung cancer; breast cancer; liver cancer; oral cancer; prostate cancer; thyroid cancer; cervical cancer: CYP3A4, CYP3A5
  disease cluster belonging to disease group cancer (Genetic Association Database)
hepatitis b; hepatitis b, chronic; liver cirrhosis: HLA-DRB1
  disease cluster belonging to disease group infection (Genetic Association Database)
autoimmune diseases; celiac disease;: CIITA, CLEC16A
  disease cluster belonging to disease group immune (Genetic Association Database)
hyperinsulinism; hyperphagia; obesity: MC4R
  disease cluster belonging to disease group metabolic (Genetic Association Database)
